TECRL-related catecholaminergic polymorphic ventricular tachycardia
Homo sapiens, Orphanet rare diseases and associated genes

Identifier: ORPHA:730644
Parent terms: is a Catecholaminergic polymorphic ventricular tachycardia

Associated genes (1):
- TECRL (trans-2,3-enoyl-CoA reductase like): disease-causing germline mutation(s), PMID:27861123
